Organism: Macaca mulatta
Source: Gene Ontology annotations
Aspect: biological process
Evidence codes: IEA electronic annotation

Genes annotated directly (2):
- MESP1 (mesoderm posterior bHLH transcription factor 1): involved in, IEA
- NOTCH1 (notch receptor 1): involved in, IEA

Further genes annotated to more specific terms (1):
S1PR1

GO term: growth involved in heart morphogenesis
Developmental growth that contributes to the shaping of the heart.
Identifier: GO:0003241
Parent terms: is a developmental growth involved in morphogenesis; part of heart morphogenesis; part of heart growth
Child terms with annotated genes: cardiac muscle tissue growth involved in heart morphogenesis (1)
